Relations of Homo sapiens PIK3R4 in curated interaction databases, through Pathway Commons

PIK3R4 interacts with APLNR (BioGRID) [PMID 33961781]; ATG14 (IntAct/DIP/BioGRID) [PMID 19050071, 19270696, 20562859, 22493499, 23262492, 24166503 and 10 more]; BECN1 (IntAct/DIP/BioGRID) [PMID 19050071, 19270693, 19270696, 19372752, 20562859, 20711182 and 11 more]; CAPZB (BioGRID) [PMID 35271311]; CCT2 (IntAct/BioGRID) [PMID 32707033, 33961781]; CCT3 (IntAct/BioGRID) [PMID 32707033]; CCT4 (IntAct/BioGRID) [PMID 32707033]; CCT5 (IntAct/BioGRID) [PMID 32707033]; CCT6A (IntAct/BioGRID) [PMID 32707033]; CCT7 (IntAct/BioGRID) [PMID 32707033]; CCT8 (IntAct/BioGRID) [PMID 32707033]; CEP43 (IntAct/BioGRID) [PMID 26496610]; CEP55 (IntAct/BioGRID) [PMID 30021884]; CKM (BioGRID) [PMID 35271311]; DISC1 (IntAct) [PMID 31413325]; DNAI2 (BioGRID) [PMID 33961781]; DNAJB1 (IntAct/BioGRID) [PMID 32707033]; DSCR9 (IntAct) [PMID 35914814]; DVL2 (BioGRID) [PMID 25825496, 36398662]; EEF1G (BioGRID) [PMID 33961781]; EGFR (BioGRID) [PMID 31959764]; EGLN3 (BioGRID) [PMID 26972000]; EPM2A (BioGRID) [PMID 31758957]; ESR2 (IntAct/BioGRID) [PMID 21182203, 29509190]; FLII (BioGRID) [PMID 35271311].
PIK3R4 interacts with FNDC3B (IntAct/BioGRID) [PMID 32296183]; FSCN1 (BioGRID) [PMID 31298480]; GJA1 (BioGRID) [PMID 24705551]; GPR17 (BioGRID) [PMID 33961781]; GPR182 (BioGRID) [PMID 33961781]; GPR55 (BioGRID) [PMID 33961781]; H3-4 (IntAct) [PMID 30021884]; HECTD1 (BioGRID) [PMID 29511261]; IFITM1 (BioGRID) [PMID 34709727]; JADE2 (IntAct/BioGRID) [PMID 26186194, 28514442, 33961781]; KLHL34 (BioGRID) [PMID 33961781]; KRIT1 (BioGRID) [PMID 12925680]; LAMP2 (BioGRID) [PMID 34079125]; LAMTOR1 (BioGRID) [PMID 34079125]; MAP1LC3C (BioGRID) [PMID 20562859]; MAP2K2 (BioGRID) [PMID 33961781]; MAPRE1 (HPRD) [PMID 12388762]; MAPRE3 (BioGRID) [PMID 34079125]; MELTF (BioGRID) [PMID 33961781]; MGARP (BioGRID) [PMID 33961781]; MOV10 (BioGRID) [PMID 22658674]; MTOR (BioGRID) [PMID 25533187]; MYC (BioGRID) [PMID 29467282]; NHLRC1 (BioGRID) [PMID 31758957]; NRBF2 (IntAct/BioGRID) [PMID 24785657, 24849286, 25086043, 26186194, 28059666, 28514442 and 3 more].
PIK3R4 interacts with NTRK1 (BioGRID) [PMID 25921289]; NUBP2 (BioGRID) [PMID 33961781]; NXF1 (BioGRID) [PMID 22658674]; OCRL (HPRD) [PMID 16902405]; P2RY8 (BioGRID) [PMID 33961781]; PARD6A (IntAct/BioGRID) [PMID 26496610]; PARP1 (BioGRID) [PMID 35013556]; PFDN1 (IntAct/BioGRID) [PMID 32707033]; PFDN2 (IntAct/BioGRID) [PMID 32707033]; PFDN4 (IntAct/BioGRID) [PMID 32707033]; PFDN5 (IntAct/BioGRID) [PMID 32707033]; PIK3C3 (IntAct/DIP/BioGRID/HPRD) [PMID 8999962, 19050071, 20562859, 24166503, 24785657, 24849286 and 7 more]; PIK3CG (DIP) [PMID 19050071]; PLEKHA4 (BioGRID) [PMID 31091453]; PRKN (BioGRID) [PMID 35256949]; PSMA4 (BioGRID) [PMID 36736316]; RAB5A (BioGRID) [PMID 34079125]; RAB6A (HPRD) [PMID 16902405]; RAB7A (BioGRID) [PMID 34432599]; RAB9A (BioGRID) [PMID 34079125]; RACK1 (BioGRID) [PMID 24166503, 26549445]; RIPK4 (IntAct/BioGRID) [PMID 26972000]; RPL30 (BioGRID) [PMID 35271311]; RPL7 (BioGRID) [PMID 35271311]; RRBP1 (IntAct/BioGRID) [PMID 30021884].
PIK3R4 interacts with RUBCN (IntAct/BioGRID) [PMID 19270696, 21062745, 33961781]; RUBCNL (IntAct/BioGRID) [PMID 28514442, 33961781]; SLC16A11 (IntAct) [PMID 28666119]; SLC2A1 (BioGRID) [PMID 33961781]; SNW1 (IntAct/BioGRID) [PMID 20467437]; SPSB4 (BioGRID) [PMID 33961781]; STAU1 (BioGRID) [PMID 30948266]; STIP1 (IntAct/BioGRID) [PMID 32707033]; STYK1 (BioGRID) [PMID 31696776]; TCP1 (IntAct/BioGRID) [PMID 32707033]; TGOLN2 (IntAct/BioGRID) [PMID 29568061]; TP63 (DIP) [PMID 19050071]; TRIM67 (BioGRID) [PMID 36215168]; TTN (IntAct/BioGRID) [PMID 30021884]; TUBB (BioGRID) [PMID 33961781]; USP11 (BioGRID) [PMID 34600886]; USP7 (BioGRID) [PMID 36736316]; UVRAG (IntAct/DIP/BioGRID) [PMID 19050071, 20562859, 22493499, 25490155, 35271311]; VBP1 (IntAct/BioGRID) [PMID 32707033]; VIRMA (BioGRID) [PMID 29507755]; XPO1 (BioGRID) [PMID 26673895]; XRCC3 (IntAct/BioGRID) [PMID 26496610]; YWHAB (IntAct/BioGRID/HPRD) [PMID 15324660, 17353931]; YWHAE (IntAct/BioGRID) [PMID 19608861, 31980649]; YWHAG (IntAct/BioGRID) [PMID 17353931, 36931259].
PIK3R4 interacts with YWHAH (IntAct/BioGRID) [PMID 36931259]; ZBTB24 (IntAct/BioGRID) [PMID 30021884]; ZRANB1 (BioGRID) [PMID 33853758, 35944360].
PIK3R4 is affected by manganese(2+) (IntAct) [PMID 7628435, 14681455, 16467569].
PIK3R4 is in a complex with ATG14 (IntAct) [PMID 14681455, 16467569]; BCL2 (CORUM) [PMID 16799551]; BECN1 (IntAct/CORUM) [PMID 14681455, 16467569, 16799551]; PIK3C3 (IntAct/CORUM) [PMID 7628435, 14681455, 16467569, 16799551]; UVRAG (IntAct/CORUM) [PMID 14681455, 16467569, 16799551].